Organism: Rattus norvegicus
Source: Gene Ontology annotations
Aspect: biological process
Evidence codes: IEA electronic annotation; ISO sequence orthology; ISS sequence or structural similarity

Genes annotated directly (1):
- Sptbn4 (spectrin, beta, non-erythrocytic 4): involved in, ISS; IEA; ISO

GO term: endothelial stalk cell fate specification
The process involved in the specification of identity of an endothelial stalk cell. Once specification has taken place, a cell will be committed to differentiate down a specific pathway if left in its normal environment. An endothelial stalk cell is a specialized endothelial cell which follows behind the tip cell of an angiogenic sprout.
Identifier: GO:0097103
Synonyms: angiogenic stalk cell fate specification
Parent terms: is a blood vessel endothelial cell fate specification; part of sprouting angiogenesis
